Gene set: Eukaryotic Transcription Initiation WP425
Species: Saccharomyces cerevisiae
Database: YeastEnrichr library WikiPathways 2018
Set type: genes taking part in a curated pathway

Genes (31):
- TAF12 (Taf12p)
- RPO26 (DNA-directed RNA polymerase core subunit RPO26)
- TFB2 (TFIIH/NER complex subunit TFB2)
- RPC25 (DNA-directed RNA polymerase III subunit RPC25)
- TAF13 (Taf13p)
- RPA135 (DNA-directed RNA polymerase I core subunit RPA135)
- TAF6 (TATA-binding protein-associated factor TAF6)
- KIN28 (TFIIH complex serine/threonine-protein kinase subunit KIN28)
- RET1 (DNA-directed RNA polymerase III core subunit RET1)
- RPB3 (DNA-directed RNA polymerase II core subunit RPB3)
- TAF7 (TATA-binding protein-associated factor TAF7)
- TOA2 (transcription initiation factor IIA subunit gamma)
- RAD3 (TFIIH/NER complex ATP-dependent 5'-3' DNA helicase subunit RAD3)
- TAF9 (chromatin modification protein)
- RPB11 (DNA-directed RNA polymerase II core subunit RPB11)
- TFB3 (TFIIH/NER complex subunit TFB3)
- RPB8 (DNA-directed RNA polymerase core subunit RPB8)
- RPB2 (DNA-directed RNA polymerase II core subunit RPB2)
- RPC11 (DNA-directed RNA polymerase III core subunit RPC11)
- SSL2 (TFIIH/NER complex ATPase/helicase subunit SSL2)
- TFG2 (transcription factor IIF subunit TFG2)
- SPT15 (TATA-binding protein)
- RPO21 (DNA-directed RNA polymerase II core subunit RPO21)
- CCL1 (TFIIH complex kinase subunit CCL1)
- RPB7 (DNA-directed RNA polymerase II subunit RPB7)
- RPA190 (DNA-directed RNA polymerase I core subunit RPA190)
- RPC19 (DNA-directed RNA polymerase core subunit RPC19)
- TAF5 (chromatin modification protein)
- SUA7 (transcription factor SUA7)
- RPB5 (DNA-directed RNA polymerase core subunit RPB5)
- TFB4 (TFIIH/NER complex subunit TFB4)
